IGF1
Homo sapiens, Harmonizome dataset MSigDB Cancer Gene Co-expression Modules

insulin-like growth factor 1 (somatomedin C). The protein encoded by this gene is similar to insulin in function and structure and is a member of a family of proteins involved in mediating growth and development. The encoded protein is processed from a precursor, bound by a specific receptor, and secreted. Defects in this gene are a cause of insulin-like growth factor I deficiency. Several transcript variants encoding different isoforms have been found for this gene.[provided by RefSeq, Mar 2009] (NCBI Entrez Gene Database, 3479)

Link: http://www.broadinstitute.org/gsea/msigdb/cards/GNF2_IGF1
Set type: co-expressed gene
Association: gene-gene associations by co-expression of genes across collections of microarray samples
Measurement: gene expression by microarray or RNA-seq

Genes (26):
- ADH1C (alcohol dehydrogenase 1C (class I), gamma polypeptide)
- CYP2E1 (cytochrome P450 family 2 subfamily E member 1)
- IGFALS (insulin like growth factor binding protein acid labile subunit)
- SLC27A5 (solute carrier family 27 member 5)
- CYP2C8 (cytochrome P450 family 2 subfamily C member 8)
- CYP2C9 (cytochrome P450 family 2 subfamily C member 9)
- HSD17B6 (hydroxysteroid 17-beta dehydrogenase 6)
- CYP2A6 (cytochrome P450 family 2 subfamily A member 6)
- SERPING1 (serpin family G member 1)
- CYP1A2 (cytochrome P450 family 1 subfamily A member 2)
- F2 (coagulation factor II, thrombin)
- APCS (amyloid P component, serum)
- SLC22A1 (solute carrier family 22 member 1)
- C8G (complement C8 gamma chain)
- ORM1 (orosomucoid 1)
- APOC4 (apolipoprotein C4)
- ITIH4 (inter-alpha-trypsin inhibitor heavy chain 4)
- ORM2 (orosomucoid 2)
- HRG (histidine rich glycoprotein)
- RDH16 (retinol dehydrogenase 16)
- HGFAC (HGF activator)
- NNMT (nicotinamide N-methyltransferase)
- IGF1 (insulin like growth factor 1)
- MAT1A (methionine adenosyltransferase 1A)
- HAMP (hepcidin antimicrobial peptide)
- SDS (serine dehydratase)
